Set: Stage 4S neuroblastoma
Species: Homo sapiens
Database: Enrichr library DisGeNET
Set type: genes associated with a disease
Resource: https://www.disgenet.org

Genes (38):
TBC1D9, ST8SIA2, CXCL12, MIR362, KMT2A, ARG1, HAND2-AS1, EVI5, LPAR1, ELAVL4, VEGFA, IL6, IL21, TH, CHPT1, STC2, IL22, HDAC8, TAC1, CASP8, MXI1, PPT1, DCX, ABCB1, TBC1D1,
TINAGL1, DHDDS, PYCARD, L1CAM, CD163, CCND1, MYCN, HK2, FOXP3, DDC, IL10, DCC, IL17C
